Relations of Homo sapiens TCL1B in curated interaction databases, through Pathway Commons

TCL1B interacts with ACAD11 (IntAct/BioGRID) [PMID 26186194, 28514442, 33961781]; AKT1 (BIND/BioGRID/HPRD) [PMID 10983986, 11707444]; AKT2 (BioGRID/HPRD) [PMID 10983986]; APP (BioGRID) [PMID 21832049]; ARFGEF1 (IntAct/BioGRID) [PMID 26186194, 28514442, 33961781]; BAG4 (IntAct/BioGRID) [PMID 32296183]; CCDC6 (BioGRID) [PMID 26186194, 33961781]; DISC1 (IntAct/BioGRID) [PMID 26186194, 28514442]; EFCAB2 (IntAct/BioGRID) [PMID 32296183]; GLRX3 (IntAct/BioGRID) [PMID 32296183]; HPS3 (IntAct/BioGRID) [PMID 26186194, 28514442, 33961781]; HPS5 (IntAct/BioGRID) [PMID 26186194, 28514442, 33961781]; HPS6 (BioGRID) [PMID 26186194, 33961781]; IMPDH1 (BioGRID) [PMID 26186194]; LSM1 (IntAct/BioGRID) [PMID 32296183]; LSM5 (IntAct/BioGRID) [PMID 32296183]; LSM7 (IntAct/BioGRID) [PMID 32296183]; MAGI3 (IntAct/BioGRID) [PMID 26186194, 28514442, 33961781]; MARK1 (IntAct/BioGRID) [PMID 32296183]; MED1 (IntAct/BioGRID) [PMID 26186194, 28514442, 33961781]; MED10 (IntAct/BioGRID) [PMID 26186194, 28514442, 33961781]; MED13 (IntAct/BioGRID) [PMID 26186194, 28514442, 33961781]; MED14 (IntAct/BioGRID) [PMID 26186194, 28514442, 33961781]; MED15 (BioGRID) [PMID 26186194]; MED16 (BioGRID) [PMID 26186194].
TCL1B interacts with MED17 (IntAct/BioGRID) [PMID 26186194, 28514442, 33961781]; MED20 (IntAct/BioGRID) [PMID 26186194, 28514442, 33961781]; MED22 (IntAct/BioGRID) [PMID 26186194, 28514442, 33961781]; MED23 (BioGRID) [PMID 26186194]; MED24 (IntAct/BioGRID) [PMID 26186194, 28514442, 33961781]; MED28 (IntAct/BioGRID) [PMID 26186194, 28514442, 33961781]; MED29 (IntAct/BioGRID) [PMID 26186194, 28514442, 33961781]; MED4 (IntAct/BioGRID) [PMID 26186194, 28514442, 33961781]; MED8 (IntAct/BioGRID) [PMID 26186194, 28514442, 33961781]; MED9 (IntAct/BioGRID) [PMID 28514442]; MEIS3 (IntAct/BioGRID) [PMID 32296183]; MKRN3 (IntAct/BioGRID) [PMID 32296183]; NDE1 (IntAct/BioGRID) [PMID 26186194, 28514442, 33961781]; OR2C1 (BioGRID) [PMID 33961781]; PLEKHA3 (IntAct/BioGRID) [PMID 32296183]; PNMA1 (IntAct/BioGRID) [PMID 32296183]; PTEN (BioGRID) [PMID 30631154]; SAR1B (IntAct/BioGRID) [PMID 26186194, 28514442, 33961781]; SNRPG (IntAct/BioGRID) [PMID 32296183]; STRN4 (BioGRID) [PMID 26186194]; TNPO2 (IntAct/HPRD) [PMID 16169070]; ZNF330 (IntAct/BioGRID) [PMID 32296183].